# N-acetyllactosaminide beta-1,6-N-acetylglucosaminyltransferase activity

Organism: Homo sapiens
Source: Gene Ontology annotations
Aspect: molecular function
Evidence codes: IEA electronic annotation; IMP mutant phenotype; TAS traceable author statement

Catalysis of the reaction: a beta-D-galactosyl-1,4-N-acetyl-beta-D-glucosaminyl derivative + UDP-N-acetyl-alpha-D-glucosamine = an N-acetyl-beta-D-glucosaminyl-1,6-beta-D-galactosyl-1,4-N-acetyl-beta-D-glucosaminyl derivative + UDP + H+.

Genes annotated directly (3):
- GCNT3 (glucosaminyl (N-acetyl) transferase 3, mucin type): enables, TAS PMID:9988682; IEA
- GCNT2 (glucosaminyl (N-acetyl) transferase 2 (I blood group)): enables, IMP PMID:12424189; TAS PMID:8449405; IEA
- GCNT4 (glucosaminyl (N-acetyl) transferase 4): enables, TAS PMID:10753916

Identifier: GO:0008109
Parent terms: is a acetylglucosaminyltransferase activity
